# neurodevelopmental disorder with short stature, prominent forehead, and feeding difficulties

Organism: Saccharomyces cerevisiae S288C
Source: Alliance of Genome Resources disease annotations
Evidence codes: IEA electronic annotation

An diphthamide deficiency syndrome characterized by distinct craniofacial features, multisystem dysfunction, profound neurodevelopmental delays, and neonatal death that has material basis in homozygous or compound heterozygous mutation in the DPH5 gene on chromosome 1p21.2.

Associated genes (1):
- DPH5 (diphthine synthase): implicated via orthology, IEA based on DPH5 (Hsa)

Identifier: DOID:0070479
Synonyms: DPH5-RELATED DIPHTHAMIDE-DEFICIENCY SYNDROME; NEDSFF
Parent terms: is a diphthamide deficiency syndrome; is a Neurodevelopmental Disorders
